Organism: Homo sapiens
Source: Enrichr library Jensen DISEASES
Set type: genes associated with a disease
Resource: http://diseases.jensenlab.org/

Genes (9):
PIN4, S100A1, MME, KLK3, UPK3A, PAX8, CDH16, KRT7, AMACR

Gene list: Nephrogenic adenoma
